GO term: positive regulation of microtubule polymerization
Species: Sus scrofa
Database: Gene Ontology annotations
Description: Any process that activates or increases the frequency, rate or extent of microtubule polymerization.
Identifier: GO:0031116
Synonyms: up regulation of microtubule polymerization; up-regulation of microtubule polymerization; upregulation of microtubule polymerization
Parent terms: is a positive regulation of microtubule polymerization or depolymerization; is a regulation of microtubule polymerization; is a positive regulation of protein polymerization; is a positive regulation of supramolecular fiber organization
Regulates: positively regulates microtubule polymerization
Child terms with annotated genes: positive regulation of microtubule nucleation (6)
Aspect: biological process
Evidence codes: IBA biological aspect of ancestor; IEA electronic annotation

Genes annotated directly (4):
- ANKRD53 (ankyrin repeat domain 53): involved in, IBA; IEA
- CLIP1 (CAP-Gly domain containing linker protein 1): involved in, IBA
- SLAIN1 (SLAIN motif family member 1): involved in, IBA
- SLAIN2 (SLAIN motif family member 2): involved in, IBA

Genes annotated directly: involved in, IEA (7):
DCTN1 DRG1 SKA1 FES AKAP9 NUMA1 CDK5RAP2

Further genes annotated to more specific terms (5):
- MECP2 (methyl-CpG binding protein 2)
- HSPA1A (heat shock protein family A (Hsp70) member 1A)
- CKAP5 (cytoskeleton associated protein 5)
- GIT1 (GIT ArfGAP 1)
- HSPA1B (heat shock protein family A (Hsp70) member 1B)
